Organism: Danio rerio
Source: ZFIN single-gene phenotypes, by affected structure or process
Aspect: biological process

Genes whose perturbation gives this phenotype (1):
- pcdh18a (protocadherin 18a): (disrupted) WT + MO2-pcdh18a ZDB-PUB-080515-2

Phenotype: calcium-dependent cell-cell adhesion
The attachment of one cell to another cell via adhesion molecules that require the presence of calcium for the interaction.
Identifier: GO:0016339
Parent terms: is a cell-cell adhesion
